Transcription factor: TBX18 (T-box transcription factor 18)
Species: Homo sapiens
Database: ChEA3 tissue library, lymphatic
Content: genes co-expressed with the factor in samples of this tissue

Co-expressed genes (300):
FBXL7, PALMD, SH3D19, CAV2, TBX1, JCAD, PRRG1, SGIP1, ERG, SCNN1B, ECSCR, CYB5R3, AC009336.19, DNAJB4, VAMP3, EPAS1, RHOJ, TCF15, NUDT4, IQCJ-SCHIP1, AFAP1, MET, MSRB3, PCDHGB7, CDH13,
SEPTIN10, GPRC5B, MANSC1, PARVA, FOXC2, WWTR1, EHD2, RUNX1T1, TJP1, MEOX2, SLC30A3, CD9, TCF7L1, TSPAN18, ABI3BP, HOXD10, TULP3, HOXD9, CD34, CAV1, NACAD, COLEC12, PRSS23, NGF, CFL2,
BMP4, ARAP3, NRARP, FABP5P7, PROCR, RASSF8, HOXA2, TUBB6, VKORC1L1, EMCN, MFAP2, LRP11, C8orf48, ARHGAP21, FBLIM1, EDN1, NHSL1, TM4SF1, ARHGEF15, SCHIP1, MTUS1, NYAP1, PDLIM5, RP11-101E5.7, BST1,
TEAD2, ADGRL4, LEPR, RBMS2, GSTT2, A4GALT, SCARA3, FERMT2, CALU, SORBS2, EFNB2, RP11-174O3.1, TCEAL4, PCDHGA2, SBDS, TMEM88, APP, GNG12, TGFB2, RAC1, RP11-395L14.13, DDAH1, ASAP2, MXRA7, ZFHX4,
SNX7, MYCT1, THSD4, RP11-382A20.3, CAMSAP2, SOX7, PRCP, SULF2, CACNG6, CIMAP1D, PODXL, LRCH2, CTD-2135J3.4, CDH5, HOXD1, ARMC10P1, MAP7D3, BCAR1, SPNS2, RBFOX2, DAG1, LEPROT, DLC1, CDK2AP1, PPIC,
AC005251.3, PRTFDC1, MSANTD3, REXO2, UACA, CCNYL1, MID1, AC104843.3, SHISA4, NR2F2, GIPC3, ANXA5, NRG3, PARD3B, SYNPO, MBNL2, PDGFB, PTMS, RAMP2, PDGFC, PCDHGA9, AC013461.1, BMX, RP11-322E11.6, CGNL1,
LOX, PEAR1, PPP1R13L, PCYOX1, TGFA, KIF13A, TIMP2, CPNE2, CHMP3, HOXD8, AB019441.29, HOXB8, RP1-317E23.6, EOGT, NXN, PRKAA2, PLBD2, TUBB2BP1, ANXA2, BMPR2, RAB5C, PDLIM1, CLEC14A, FILIP1L, HTR1B,
PHLDB2, PCDHB6, YWHAH, NRN1, CCDC149, PCDHB7, DIPK2B, LATS2, TWSG1, KCTD9, CLDN11, TMEM109, MAPK3, CRIM1, ZNF423, TACSTD2, GS1-184P14.2, B4GALT5, WFS1, ZFPM2, ITSN1, EPB41L2, HOXD11, DOCK6, IGF2BP2,
AC009065.1, RP13-444K19.1, RP11-386G11.11, TPM1, HHIP, RPL6P27, RP11-548K12.10, RPL13AP5, HMGA1P1, GLRB, GINM1, EFEMP1, MYZAP, LAPTM4A, S100A16, RPL5P24, PALM, ARSJ, CAVIN1, NHSL2, BMP6, FGF2, SGCB, FHL2, HEY2,
FTH1P15, ITGA6, SNRPEP4, VN1R110P, RPSAP73, RPL37P6, CNN3, WWC2, PCOTH, AMOTL2, RHOT1P3, FEZ2, CDC42BPA, HSP90AB2P, SUMO1P4, PLXNA2, LHFPL6, STX12, SLC66A1LP, COX20P1, PMP22, LAMP3, PSMD12P1, VAT1, NFIX,
CLIC4, FUCA1P1, RP11-1012A1.7, FABP5P10, DMTN, LIMA1, GJA4, GPR4, CCN1, MYOF, DAB2, CTDSPL, LTBP2, SLK, ANXA2P1, RP11-805F19.4, SAMD4A, ANO6, RP11-889L3.4, MAP1B, PLAAT3, SHB, NEK3, AADAT, ME3,
VWFP1, AWAT2, PAM, EPHA2, SOX18, SMTN, LL0XNC01-221F2.2, RAB5A, RPS26P6, TIPE3, TINAGL1, RAI14, GNAI1, NEXN, ATP6V1G3, RP11-403B2.10, SRPX, ARHGAP23, NBL1, PEA15, LRIG3, TWF1, MARVELD1, GFRA1, MARCKS
